# phosphatase activity

Organism: Rattus norvegicus
Source: Gene Ontology annotations
Aspect: molecular function
Evidence codes: IBA biological aspect of ancestor; IDA direct assay; IEA electronic annotation; IMP mutant phenotype; ISO sequence orthology; ISS sequence or structural similarity

Catalysis of the hydrolysis of a phosphoric monoester, releasing a phosphate.

Genes annotated directly (18):
- Ephx2 (epoxide hydrolase 2): enables, IDA PMID:12574508; ISO
- Pank4 (pantothenate kinase 4): enables, IBA; ISO
- Nt5dc2 (5'-nucleotidase domain containing 2): enables, IBA
- Ppp4c (protein phosphatase 4, catalytic subunit): enables, IDA PMID:16830232
- Ptpn1 (protein tyrosine phosphatase, non-receptor type 1): enables, IDA PMID:10409197
- Nt5dc3 (5'-nucleotidase domain containing 3): enables, IBA
- Ppp1cb (protein phosphatase 1 catalytic subunit beta): enables, ISS; ISO
- Dusp11 (dual specificity phosphatase 11): enables, ISS; ISO
- Dcph1 (damage control phosphatase 1): enables, IBA; ISO
- Ca3 (carbonic anhydrase 3): enables, IDA PMID:8633035
- Ptprz1 (protein tyrosine phosphatase, receptor type Z1): enables, IDA PMID:17646177; IMP PMID:30667096
- Nt5dc1 (5'-nucleotidase domain containing 1): enables, IBA
- Dusp18 (dual specificity phosphatase 18): enables, ISS; ISO
- Pxylp1 (2-phosphoxylose phosphatase 1): enables, ISS; IBA; IEA; ISO
- Mdp1 (magnesium-dependent phosphatase 1): enables, IDA PMID:16670083; IEA
- Ppp1ca (protein phosphatase 1 catalytic subunit alpha): enables, ISS; IEA; ISO
- Ppp1cc (protein phosphatase 1 catalytic subunit gamma): enables, ISS; IEA; ISO
- Sacm1l (SAC1 like phosphatidylinositide phosphatase): enables, IMP PMID:10887188; IEA

Genes annotated directly: enables, IEA (37):
- Tpte2 (transmembrane phosphoinositide 3-phosphatase and tensin homolog 2)
- Ssh2 (slingshot protein phosphatase 2)
- Dusp29 (dual specificity phosphatase 29)
- Minpp1 (multiple inositol-polyphosphate phosphatase 1)
- Fig4 (FIG4 phosphoinositide 5-phosphatase)
- Pdxp (pyridoxal phosphatase)
- Ptp4a2l1 (protein tyrosine phosphatase 4A2 like 1)
- Ctdspl2 (CTD small phosphatase like 2)
- Synj2 (synaptojanin 2)
- Akp3 (alkaline phosphatase 3, intestine, not Mn requiring)
- Ctdnep1 (CTD nuclear envelope phosphatase 1)
- Inpp5d (inositol polyphosphate-5-phosphatase D)
- Inpp5f (inositol polyphosphate-5-phosphatase F)
- Alpp (alkaline phosphatase, placental)
- Ssh1 (slingshot protein phosphatase 1)
- Ctdspl (CTD small phosphatase like)
- Fbp2 (fructose-bisphosphatase 2)
- Inpp4a (inositol polyphosphate-4-phosphatase type I A)
- Alpg (alkaline phosphatase, germ cell)
- Inpp5j (inositol polyphosphate-5-phosphatase J)
- Inpp5k (inositol polyphosphate-5-phosphatase K)
- Ctdsp1 (CTD small phosphatase 1)
- Ctdsp2 (CTD small phosphatase 2)
- Inpp5b (inositol polyphosphate-5-phosphatase B)
- Inppl1 (inositol polyphosphate phosphatase-like 1)
- Alpl (alkaline phosphatase, biomineralization associated)
- Alpi (alkaline phosphatase, intestinal)
- Pten (phosphatase and tensin homolog)
- Inpp5e (inositol polyphosphate-5-phosphatase E)
- Fbp1 (fructose-bisphosphatase 1)
- Phospho1 (phosphoethanolamine/phosphocholine phosphatase 1)
- Pgp (phosphoglycolate phosphatase)
- Dusp26 (dual specificity phosphatase 26)
- Ocrl (OCRL, inositol polyphosphate-5-phosphatase)
- Inpp5a (inositol polyphosphate-5-phosphatase A)
- Ssh3 (slingshot protein phosphatase 3)
- Synj1 (synaptojanin 1)

Genes annotated directly: enables, IEA; IBA (4):
Pudp, Hdhd2, Lhpp, Phospho2

Genes annotated directly: enables, IEA; ISO (11):
- Ptprj (protein tyrosine phosphatase, receptor type, J)
- Prune1 (prune exopolyphosphatase 1)
- Ptprm (protein tyrosine phosphatase, receptor type, M)
- Dusp10 (dual specificity phosphatase 10)
- Dusp8 (dual specificity phosphatase 8)
- Dusp23 (dual specificity phosphatase 23)
- Dusp15 (dual specificity phosphatase 15)
- Dusp12 (dual specificity phosphatase 12)
- Acp3 (acid phosphatase 3)
- Dusp16 (dual specificity phosphatase 16)
- Ppp5c (protein phosphatase 5, catalytic subunit)

Genes annotated directly: enables, ISO (13):
Dusp3, Dusp13b, Epm2a, Dusp5, Thnsl2, Acp1, Dusp4, Dusp28, Atp1a1, Nt5c, Enpp1, Ptpn22, Dusp13a

Shown not to apply (2):
- Epm2a : enables, ISO
- Sbf1 (SET binding factor 1): enables, ISO

Further genes annotated to more specific terms (182):
Acp2, Acp4, Acp5, Acp6, Acp7, Angel1, Angel2, Aptx, Bckdk, Bpnt1, Bpnt2, Cdc14a, Cdc14b, Cdc25a, Cdc25b, Cdc25c, Cdkn3, Cpped1, Ctdp1, Dnajc6, Dusp1, Dusp14, Dusp14l1, Dusp2, Dusp21,
Dusp22, Dusp6, Dusp7, Dusp9, Dxo, Enoph1, Enpp3, Eya1, Eya2, Eya3, Eya4, G6pc1, G6pc3, Hddc2, Htt, Ilkap, Impa1, Impa2, Inpp1, Inpp4b, Lck, LOC134478873, Lpin1, Lpin2, Lpin3,
Mtm1, Mtmr1, Mtmr14, Mtmr2, Mtmr3, Mtmr4, Mtmr6, Mtmr7, Nanp, Nit1, Noct, Nt5c1a, Nt5c1b, Nt5c2, Nt5c3a, Nt5c3b, Nt5e, Nt5m, Pald1, Pdp1, Pdp2, Pfkfb1, Pfkfb2, Pfkfb3, Pfkfb4,
Pfkl, Pgam5, Phlpp1, Phlpp2, Pip4p1, Pip4p2, Plcd1, Plpp1, Plpp2, Plpp3, Plpp4, Plpp5, Plpp6, Plpp7, Plppr1, Plppr2, Plppr3, Plppr4, Pnkp, Pp2d1, Ppa1, Ppa2, Ppef1, Ppef2, Ppm1a,
Ppm1b, Ppm1d, Ppm1e, Ppm1f, Ppm1g, Ppm1h, Ppm1j, Ppm1k, Ppm1l, Ppm1m, Ppm1n, Ppp1r12a, Ppp1r3b, Ppp1r3c, Ppp1r3d, Ppp1r3e, Ppp2ca, Ppp2cal1, Ppp2cb, Ppp2r1a, Ppp2r2a, Ppp2r3b, Ppp3ca, Ppp3cb, Ppp3cc,
Ppp6c, Pptc7, Psph, Ptk2, Ptp4a1, Ptp4a2, Ptp4a3, Ptpa, Ptpdc1, Ptpmt1, Ptpn11, Ptpn12, Ptpn13, Ptpn14, Ptpn18, Ptpn2, Ptpn21, Ptpn23, Ptpn3, Ptpn4, Ptpn5, Ptpn6, Ptpn7, Ptpn9, Ptpra,
Ptprb, Ptprc, Ptprd, Ptpre, Ptprf, Ptprg, Ptprh, Ptprk, Ptprn2, Ptpro, Ptprq, Ptprr, Ptprs, Ptprt, Ptpru, Ptprv, Ripk1, Rngtt, Rpap2, Rprd1b, Sgpp1, Sgpp2, Ssu72, Styxl2, Tab1,
Tigar, Timm50, Tns1, Tns2, Tns3, Ubash3b, Ublcp1

Identifier: GO:0016791
Synonyms: phosphoric monoester hydrolase activity
Parent terms: is a phosphoric ester hydrolase activity
Child terms with annotated genes: sn-glycerol 1-phosphatase activity (1); acid phosphatase activity (7); alkaline phosphatase activity (5); polynucleotide 5'-phosphatase activity (3); phosphoprotein phosphatase activity (171); nucleotidase activity (14); phosphatidylglycerophosphatase activity (1); phosphoglycolate phosphatase activity (2); NADP phosphatase activity (1); carbohydrate phosphatase activity (13); pyridoxal phosphatase activity (3); 10-hydroxy-9-(phosphonooxy)octadecanoate phosphatase activity (1); bisphosphoglycerate 3-phosphatase activity (1); L-phosphoserine phosphatase activity (1); thiamine phosphate phosphatase activity (1); lipid phosphatase activity (17); sn-glycerol 3-phosphatase activity (1); acireductone synthase activity (1); polynucleotide 3'-phosphatase activity (2); glycerol-2-phosphatase activity (2); N-acylneuraminate-9-phosphatase activity (1); lysophosphatidic acid phosphatase activity (6); phosphocholine phosphatase activity (2); phosphoethanolamine phosphatase activity (2); inositol phosphate phosphatase activity (20); phosphatidylinositol phosphate phosphatase activity (29); dihydrosphingosine-1-phosphate phosphatase activity (2); 3',5'-nucleotide bisphosphate phosphatase activity (1); NADPH phosphatase activity (1); fructose-1-phosphatase activity (2); RNA 2',3'-cyclic phosphatase activity (2); RNA 2'-phosphatase activity (1); pseudouridine 5'-phosphatase activity (1)
